Gene list: mediator complex
Species: Homo sapiens
Database: Harmonizome dataset COMPARTMENTS Curated Protein Localization Evidence Scores
Description: A protein complex that interacts with the carboxy-terminal domain of the largest subunit of RNA polymerase II and plays an active role in transducing the signal from a transcription factor to the transcriptional machinery. The mediator complex is required for activation of transcription of most protein-coding genes, but can also act as a transcriptional corepressor. The Saccharomyces complex contains several identifiable subcomplexes: a head domain comprising Srb2, -4, and -5, Med6, -8, and -11, and Rox3 proteins; a middle domain comprising Med1, -4, and -7, Nut1 and -2, Cse2, Rgr1, Soh1, and Srb7 proteins; a tail consisting of Gal11p, Med2p, Pgd1p, and Sin4p; and a regulatory subcomplex comprising Ssn2, -3, and -8, and Srb8 proteins. Metazoan mediator complexes have similar modular structures and include homologs of yeast Srb and Med proteins. (Gene Ontology, GO_0016592)
Set type: cellular component
Association: protein-cellular component associations by integrating evidence from manual literature curation
Measurement: association by literature curation

Genes (35):
MED30, MED16, MED17, MED18, THRAP3, PPARGC1B, MED29, MED21, MED20, MED22, MED24, RBM14, CDK8, MED14, MED13, MED12, MED1, MED26, MED4, MED8, RBM4, MED11, MED6, MED19, MED31,
MED13L, MED23, MED27, CCNC, MED12L, MED15, MED10, MED7, MED9, MED28
